Organism: Homo sapiens
Source: CellMarker 2.0
Tissue: Pancreas
Condition: normal

Marker genes (1):
- MKI67 (marker of proliferation Ki-67): experiment (PMID 34702715)

Cell type: Proliferative cell, Pancreas
Papers: Single-cell sequencing unveils distinct immune microenvironments with CCR6-CCL20 crosstalk in human chronic pancreatitis. Gut 2021 (PMID 34702715)
